PMC7766764 F4
Homo sapiens, Enrichr library PFOCR Pathways 2023

Study: PMC7766764
Set type: genes read from a pathway figure of a published paper
Resource: https://pfocr.wikipathways.org/

Genes (11):
CAMP, CDK5, CIB1, CIB2, CRKL, MED1, NIT2, PDCL, PRF1, RAC1, ROS1
